Organism: Mus musculus
Source: Enrichr library ChEA 2022
Set type: target genes near binding peaks of a transcription factor in ChIP experiments
Resource: https://maayanlab.cloud/chea3/

Genes (1493):
A1cf, Aamp, Aarsd1, Aasdhppt, Abca1, Abcb11, Abcb8, Abcg4, Abhd3, Abr, Abtb2, Acaca, Acly, Acoxl, Acsf2, Actbl2, Actr2, Actr3, Actrt2, Acvr1, Acvr1b, Adam12, Adam21, Adamts7, Adap2,
Adat1, Adck5, Adipoq, Adipor2, Adora2b, Afg2a, Agbl3, Aggf1, Agmat, Agt, Ahnak, Aip, Aire, Ak1, Akap10, Akap7, Akirin1, Aldh3a2, Aldh3b1, Aldh7a1, Alkbh5, Alox12, Aloxe3, Alpk2, Alpl,
Amt, Amz2, Anapc11, Angel1, Angel2, Angpt1, Ank1, Ankle2, Ankra2, Ankrd13d, Ankrd22, Ankrd33b, Ankrd40, Ankrd45, Ankrd48, Ankrd52, Ankrd9, Anks3, Ano6, Anp32e, Anxa1, Anxa13, Anxa2, Anxa4, Ap1ar,
Ap1m2, Ap2b1, Ap2m1, Ap4e1, Ap4s1, Apbb3, Hap1, Apof, Aqp8, Arf1, Arhgap12, Arhgap15, Arhgap18, Arhgap25, Arhgap26, Arhgap27, Arhgdia, Arhgef11, Arhgef19, Arid3a, Arih1, Arl14, Arrb2, Dok1, Asb8,
Ash1l, Aspg, Asph, Aspn, Asprv1, Atad2, Atf1, Atf4, Atf6, Atf7, Atf7ip, Atg2a, Atg4d, Atl1, Atoh7, Atp13a3, Atp1a4, Atp2b1, Atp6v0d2, Atp6v1c1, Atp6v1e2, Atp6v1f, Atp6v1g1, Atpaf2, Rad54l,
Aurkb, B3galnt1, B3gnt2, B3gnt3, B3gnt4, B3gnt5, B3gnt7, B4galt3, Bace2, Bad, Bag2, Baiap2, Batf2, Batf3, Bbs9, Bcas3, Bcl2l10, Bcl9l, Bglap, Bhlhe41, Bid, Bin1, Blnk, Blvra, Bok,
Brd4, Btbd17, Btg1, Btn2a2, Btnl4, Btnl9, Bub1, C1qbp, C1qtnf1, C1qtnf4, C1rl, C2cd4c, C3ar1, Cabyr, Cacna1s, Cacnb4, Cacybp, Cadm1, Cadps, Calml3, Camta2, Capn1, Caprin1, Capza2, Carm1,
Casp1, Casq1, Cbfa2t3, Cbr1, Cbx1, Cbx8, Cc2d1b, Ccdc126, Ccdc80, Ccdc90b, Ccdc92, Ccin, Ccl17, Ccl3, Ccl7, Ccnb1, Ccndbp1, Ccny, Ccr7, Cct4, Cct5, Cct7, Cd244a, Cd247, Cd276,
Cd28, Cd2ap, Cd300a, Cd300c, Cd300e, Cd3e, Cd47, Cd53, Cd6, Cd68, Cd7, Cd86, Cd93, Cdc123, Cdc25b, Cdc37, Cdc42bpg, Cdc42se1, Cdc42se2, Cdc6, Cdca3, Cdk17, Cdk2ap1, Cdk5r1, Cdk7,
Cdkn2d, Cdkn3, Cdr2, Cebpe, Celsr2, Cep350, Cep72, Cep78, Cerk, Cfl1, Chadl, Chd2, Chd3, Chd7, Chia1, Chmp6, Chrm1, Chrna9, Chrne, Churc1, Ciita, Cimip2b, Cish, Clasp1, CLCA4,
Clcf1, Clcn5, Cldn11, Cldn23, Clec1a, Clec4d, Clic6, Clmn, Cln8, Cltc, Cmas, Cmklr1, Cnbp, Cndp1, Cnga3, Cnih4, Cnksr3, Cnn2, Cnnm2, Cnot4, Cnot8, Cnr2, Cntf, Col1a1, Col23a1,
Col27a1, Col4a5, Commd1, Commd5, Cops3, Cops4, Copz1, Coq10b, Coro1b, Cox16, Cox6a1, Coxfa4, Cpeb4, Cpne2, Cpox, Cpsf4l, Cpsf6, Cpvl, Cpxm1, Crbn, Creg2, Crtam, Crygd, Cs, Csad,
Csf2rb, Csnk1g2, Cstb, Ctbs, Ctdp1, Ctdsp1, Ctse, Ctss, Cul1, Cul3, Cul9, Cwc25, Cxcr1, Cxcr5, Cyb561, Cyc1, Cpn1, Cytip, Daam2, Dag1, Daxx, Dcaf15, Dcaf7, Dcaf8, Dclre1c,
Dctd, Dctpp1, Ddhd1, Ddx4, Ddx52, Ddx56, Decr2, Degs1, Dek, Dennd4b, Derl1, Dffa, Dgat1, Dgka, Dguok, Dhdds, Dhps, Dhrs2, Dhrs3, Dhrs7b, Dhx33, Dhx40, Diablo, Dio3, Diras1,
Diras2, Dkk4, Dlgap1, Dlgap4, Dll1, Dll3, Dmp1, Dnajb12, Dnajc16, Dnajc27, Dnajc28, Dnase1l2, Dnd1, Dnm1, Dnm3, Dnmt3a, Dock2, Dock5, Dock8, Gpt, Dpf1, Dpp8, Dpy30, Dram1, Drc10,
Drc2, Dse, Duox1, Dusp1, Dusp12, Dusp15, Dusp28, Dvl2, Dync1i2, Dync1li1, Dynll1, E2f1, Ebag9, Ecd, Echdc3, Ecm1, Eef1g, Eepd1, Efcab5, Efemp2, Efna2, Egr2, Ehd3, Eif2ak4, Eif2b3,
Eif3e, Eif4a1, Eif4e3, Eif4g1, Eif5a, Elfn2, Elmo2, Elovl3, Eml6, Emp1, Enkur, Eno3, Enpp3, Enpp4, Enpp5, Enthd1, Entpd7, Eny2, Ep300, Epas1, Nbl1, Epc1, Epcam, Epdr1, Ephb3,
Epn2, Epn3, Eps8l1, Erbb3, Ercc8, Erich1, Ern1, Esr1, Esyt2, Evi2a, Evi2b, Evi5, Exoc6, F13a1, F5, F7, Fabp1, Fabp7, Faim, Fam124b, Fam167a, Fam3c, Fancg, Fancl, Fbln5,
Fbp1, Fbp2, Fbxl5, Fbxo4, Fbxo45, Fbxo48, Fbxo5, Fbxw10, Fbxw11, Fbxw7, Fcrla, Fcrlb, Fgf10, Fgf6, Flot2, Flrt3, Flywch2, Fmnl2, Fmnl3, Fnbp1l, Fndc3b, Fnip2, Fosl1, Foxd1, Foxp1,
Foxred1, Fscn2, Fstl1, Fth1, Fthl17e, Fxn, Fxr2, Fzd7, G0s2, G6pc3, Gab2, Gabpb2, Gadd45a, Gadd45b, Gadd45g, Galnt6, Gas2l2, Gas7, Gbgt1, Gbp2b, Gcc1, Gcgr, Gchfr, Gcnt1, Gcsh,
Gdi2, Gemin8, Gfod2, Gga1, Ggct, Ggnbp2, Ggta1, Git1, Gja10, Gjc3, Gkap1, Glce, Gli2, Glis2, Glis3, Glul, Glyctk, Gna13, Gnai3, Gnat1, Gnat2, Gng13, Gng3, Gng5, Gnptab,
Golm1, Gon4l, Gosr1, Got1l1, Gp1ba, Gpbar1, Gpcpd1, Gpd1, Gpd2, Gpm6b, Gpr150, Gpr161, Gpr25, Gpr84, Gpr85, Gpr88, Gprc5c, Gprin1, Grb10, Grifin, Grin2c, Grina, Grm4, Grpel2, Gsdma,
Gspt1, Gss, Gstt4, Gtf2b, Gtf3c3, Gtpbp4, H6pd, Haao, Habp4, Hao1, Ppox, Hdac10, Hdac4, Hdhd3, Heatr6, Helb, Herc4, Hexim1, Hexim2, Hgd, Hhex, Higd1a, Hkdc1, Hlcs, Hmg20b,
Hmgcs2, Hnrnpul2, Cpd, Hormad2, Hoxb9, Hpgds, Hs6st3, Hsd17b2, Hsd17b3, Hsdl2, Hspa13, Hspa5, Htr2a, Hvcn1, Icam2, Id2, Ids, Ifnb1, Ifrd2, Ift20, Igsf8, Igsf9, Ikbip, Ikzf1, Ikzf3,
Il10, Il17re, Il20ra, Il21, Il23r, Il3, Il31ra, Il6st, Ildr2, Inhbb, Ino80, Inpp4a, Inpp5e, Inpp5k, Insig1, Insig2, Ints10, Ipcef1, Ipo7, Ipp, Iqcc, Irak2, Irf5, Irf6, Islr,
Islr2, Itga5, Itga7, Itga8, Itgb2, Itgb5, Itgb7, Itih2, Itln1, Itpkb, Itpripl1, Itsn1, Jak3, Jmjd6, Jmjd7, Jmjd8, Josd1, Jph4, Jun, Kank3, Kat5, Kcmf1, Kcnab3, Kcne2, Kcng3,
Kcnj2, Kcnj6, Kcnj9, Kcnk10, Kcnmb4, Kctd7, Kdm1a, Kdm6b, Kif12, Kif13a, Kif20a, Klf10, Klf6, Klhdc10, Klhdc9, Klhl23, Klhl38, Klrc3, Kng1, Kpna1, Kpna2, Kpna3, Kremen1, Krr1, Krt80,
Ksr1, Lag3, Lama3, Larp1, Lbx1, Lcn2, Lcp2, Ldlrad3, Ldlrap1, Lef1, Lfng, Lgals3bp, Lgals9, Lhx4, Lhx9, Lilrb4a, Lingo3, Lipa, Liph, Lman2l, Lonrf1, Lox, Loxl3, Lpar1, Lpar6,
Lrch1, Lrch3, Lrp12, Lrrc25, Lrrc43, Lrrc46, Lrrc57, Lrrc8c, Lsm12, Lta, Lta4h, Ltc4s, Ly6e, Ly86, Ly96, Lypla1, Lyrm2, Lyzl6, Lzic, Lztfl1, Mafg, Mamdc2, Man1b1, Manbal, Map2k2,
Map2k4, Map3k3, Map3k8, Map4k2, Map6d1, Mapk7, Mapkbp1, Mapre3, Matk, Matn3, Matr3, Max, Mbd2, Mc1r, Mcat, Mcm3, Mdm2, Med18, Med21, Med22, Med24, Med26, Med6, Med9, Mef2a,
Meis1, Mertk, Metrnl, Mex3b, Mfap3, Mff, Mgat5, Mgrn1, Mgst1, Mical1, Mif4gd, Mip, Mis12, Mks1, Mlf2, Mllt3, Mlxip, Mmd2, Mmp12, Mmp13, Mmp19, Mmp21, Mmp27, Mmp8, Mnat1,
Mnt, Mos, Mpeg1, Mpg, Mpo, Mpp7, Mppe1, Mpz, Mpzl1, Mpzl2, Mrc1, Mrpl16, Mrpl21, Mrpl22, Mrpl28, Mrps10, Mrps21, Mrps27, Mrps5, Ms4a10, Ms4a15, Mta2, Psap, Mtdh, Mthfd1l,
Mtmr3, Mtmr4, Mtrf1l, Muc1, Mxi1, Mxra7, Myh11, Myh9, Myl6, Myl6b, Myo1a, Myo1c, Myo1g, Myoc, Myoz2, Myoz3, Myrip, Mysm1, Naa25, Naglu, Nap1l1, Nat10, Ncf4, Nckap1, Nckap1l,
Ncoa2, Ndrg1, Ndrg3, Ndrg4, Ndufa11, Ndufb2, Ndufb9, Necab3, Nedd4l, Nedd9, Neil2, Nek4, Nenf, Neu2, Neurl4, Neurod4, Nfat5, Nfe2, Nfkb1, Nfx1, Nfyb, Nfyc, Ngef, Nherf1, Nid1,
Ninj1, Nlrp12, Nlrp3, Nlrx1, Nme4, Nmnat1, Noc4l, Nod2, Myc, Nol7, Nos2, Notch1, Npas2, Npas4, Npffr1, Nphs2, Nploc4, Nprl3, Npy, Nqo2, Nr1i2, Nr3c1, Nr4a1, Nr4a3, Sf1,
Nsf, Nsl1, Nsmce1, Ntan1, Ntsr2, Nubp1, Nudc, Nudt3, Nup155, Nutf2, Nvl, Nxn, Ociad1, Ogfrl1, Ogg1, Oit3, Oosp1, Orm2, Osbp, Osbpl11, Osbpl8, Oscar, Osgin2, Osm, Ostn,
Otop3, Otud6b, Otud7b, Oxr1, P2ry1, P4ha2, Pak2, Palld, Palm, Pam, Panx1, Pag1, Paqr7, Parvg, Pbx2, Pcbp1, Pcbp2, Pcdhga5, Pcdhgb2, Pcdhgb4, Pcdhgc4, Pcdhgc5, Pcmtd1, Pcolce, Pcsk1,
Pcsk4, Pcsk7, Pctp, Pdc, Pdcl, Pde4d, Pde6h, Pde7b, Pde8a, Pdf, Pdia2, Pdp1, Pdxk, Pecam1, Peli1, Per1, Pes1, Pex10, Pex19, Pex7, Pfkfb3, Pgc, Pggt1b, Phf12, Phf23,
Phf7, Phgdh, Phgr1, Phlda1, Phospho1, Pi15, Pigm, Pik3ap1, Pik3cg, Pik3r5, Pim3, Pip5k1c, Pip5kl1, Pirb, Pitpna, Pkd2l2, Pknox1, Pla2g3, Pla2g7, Plcb2, Plcb3, Plcd3, Pld1, Plec, Plek,
Plekhf2, Plekhg1, Plekhg3, Plekhh1, Plk2, Plscr2, Plxna2, Plxnb2, Pm20d1, Pmaip1, Pnpla1, Pnpla5, Podxl2, Pofut4, Poldip3, Pole2, Polg2, Polr2a, Polr2g, Polr2h, Polrmt, Pom121l2, Pomp, Pon2, Ppa1,
Ppef2, Ppfia4, Ppia, Ppil3, Ppil6, Ppp1cc, Ppp1r12a, Ppp1r2, Ppp2ca, Ppp2r5e, Ppp3r1, Ppwd1, Prdm1, Prdm12, Prdm4, Prdx3, Prickle3, Prkaa2, Prkar1a, Prkar2b, Prkrip1, Prmt2, Prnd, Prpf8, Prpsap2,
Prr13, Prr15l, Prrt3, Psca, Psmb6, Psmc3, Psmc3ip, Psmd1, Psmd12, Psmd9, Psme4, Ptges2, Ptgis, Ptk2b, Ptms, Ptpn23, Ptpn6, Ptprc, Ptprj, Ptpro, Ptprs, Pttg1, Ptx3, Purb, Pxk,
Tns1, Pygb, Pyy, Qrfpr, Rab14, Rab17, Rab2a, Rab36, Rab37, Rab3d, Rab42, Rabggta, Rac1, Raet1e, Ramp1, Ranbp6, Rapgef1, Rapgef6, Rapsn, Rasa3, Rb1cc1, Rbbp7, Rbm33, Rbm39, Rbm44,
Rbm47, Rbms2, Rbmxl2, Rcn2, Rd3, Rdh11, Pan2, Recql4, Rel, Rela, Rexo1, Rffl, Rgs1, Rgs13, Rgs18, Rgs19, Rgs2, Rgs9, Rhbdf2, Rhbdl1, Rhoh, Rhoj, Rhot2, Rmnd5a, Rnasek,
Rnasel, Rnd1, Rnf130, Rnf149, Rnf166, Rnf185, Rnf2, Rnf25, Rnf26, Rnf6, Sag, Rnf8, Rnmt, Rnpepl1, Rock1, Rock2, Rpain, Rpe, Rpf2, Rph3a, Rpl10a, Rpl31, Rpl36al, Rpl3l, Rpl5,
Rpl6, Rpn1, Rpp25, Rprd1b, Rprd2, Rprml, Rps24, Rps27a, Rps6kb1, Rps6kb2, Rrp1, Rrp12, Rrs1, Rspo4, Rsu1, Rtn3, Rtn4, Rtn4rl1, Rtp1, Rtp2, Rufy4, Rundc1, Ryk, S100a14, S100a9,
Sack1f, Sacs, Samd12, Saxo6, Sbno2, Scamp4, Cd36, Scn3b, Sctr, Sdcbp, Sdr42e1, Sec16a, Sec22b, Sele, Sell, Sema3g, Semg1, Senp2, Sla, Serpinb10, Serpinb2, Serpinb5, Spic, Serpinb7, Serpinb9,
Serpinc1, Sestd1, Sf3b2, Sf3b4, Sfmbt1, Sgcg, Sgtb, Sh2d2a, Shd, Shisa2, Shkbp1, Sidt1, Sik2, Sik3, Sin3b, Siral2, Siva1, Slain1, Slamf9, Slc13a1, Slc16a13, Slc16a3, Slc18a1, Slc1a2, Slc1a4,
Slc22a13, Slc23a2, Slc25a12, Gda, Slc25a17, Slc25a19, Slc25a20, Slc25a24, Slc25a35, Slc25a45, Slc26a8, Slc2a4, Slc2a8, Slc30a2, Slc35a4, Slc35b1, Slc35e4, Slc35f4, Slc38a2, Slc39a13, Slc46a2, Slc48a1, Slc4a1, Slc4a11, Slc4a2,
Slc61a1, Slc6a4, Slc6a9, Smcr8, Smpd4, Snapc5, Snrpc, Sntb1, Snx11, Soat2, Socs6, Sorl1, Sp1, Sp140, Spag1, Spag7, Spatc1, Spryd3, Srebf2, Srf, Srgn, Srpk1, Srpk2, Srrm2, Ssb,
Ssbp3, Ssh2, Ssr2, Sst, Sstr4, St6gal1, St6galnac5, St8sia2, Stambpl1, Stat4, Stat5a, Stat6, Stk11, Stmn1, Stox2, Strn, Stub1, Stx11, Stx12, Stxbp1, Sulf2, Supv3l1, Surf4, Suv39h2, Synpo2l,
Tac4, Taf15, Taf1b, Taf1d, Tagap, Tarm1, Tatdn2, Tatdn3, Tax1bp3, Tbc1d8, Tbc1d9b, Tbrg4, Tbxas1, Tcfl5, Tcirg1, Tcn2, Tctn3, Tdp1, Tdrd7, Tdrd9, Tef, Tekt3, Tes, Tet1, Tex11,
Tex14, Tfdp2, Tfpi2, Tfrc, Thada, Thap4, Thra, Thumpd3, Timm13, Tjp3, Tlk1, Tlx2, Tm4sf5, Tm9sf4, Tmc6, Tmc8, Tmcc3, Tmed10, Tmem100, Tmem106a, Tmem106b, Tmem11, Tmem115, Tmem120a, Tmem123,
Tmem128, Tmem144, Tmem14c, Tmem150a, Tmem150b, Tmem184b, Tmem201, Tmem212, Tmem214, Tmem220, Tmem53, Tmem65, Tmem67, Tmem87a, Tmem88, Tmigd1, Tmprss9, Tmx1, Tmx3, Tnfaip8, Tnfsf13, Tnfsf13b, Tnfsf4, Tnfsfm13, Tnip1,
Tnip3, Tnrc6b, Tnxb, Tob2, Tomm20, Top2a, Tram1, Trappc4, Trappc9, Trem2, Trex2, Trib1, Trim11, Trim14, Trim16, Trim17, Trim2, Trim38, Trim41, Trim63, Trim8, Triobp, Trnau1ap, Trpm2, Trpv2,
Tsfm, Tsn, Tspan15, Tspan33, Tspan7, Tspo, Ttc33, Ttc39a, Ttc39c, Ttll1, Ttll4, Tuba1a, Tuba1b, Tuba1c, Tubd1, Tulp4, Txk, Txn2, Txndc8, Tyw2, Ubb, Ube2b, Ube2d1, Ube2n, Ube2o,
Ube2q2, Ube2v1, Ube2w, Ublcp1, Ubxn1, Ufc1, Ugp2, Ugt1a1, Ugt1a10, Ugt1a9, Uhmk1, Unc5a, Unk, Upf3b, Upk2, Uqcr10, Uros, Usf1, Usp18, Usp21, Usp22, Usp36, Usp40, Usp7, Usp8,
Utp23, Uty, Uxs1, Vamp8, Vasn, Vdr, Vipr1, Vps13a, Vps25, Vps26a, Vps28, Vps29, Vps37c, Vps41, Vps53, Vsx1, Vta1, Vti1b, Vwa5b2, Wbp11, Wdr11, Wdr18, Wdr19, Wdr24, Wdr36,
Wdr37, Wdr82, Wdr89, Wee1, Wfdc13, Wipf2, Wipi1, Wnt2b, Wscd2, Wwp1, Xbp1, Xpo5, Xrcc5, Xylt2, Ybx2, Ykt6, Ylpm1, Ypel2, Ythdf2, Zap70, Zbtb44, Zbtb8a, Zc3h13, Zc3h14, Zc3h3,
Zc3h6, Zc3hav1, Zcchc8, Zfand2a, Zfat, Zfp62, Zfp91, Zfpm1, Zfr2, Zmynd15, Znrf2, Znrf3, Zp3, Zpbp, Zscan10, Zswim3, Zzef1, Zzz3

Gene list: CEBPA 20513432 ChIP-Seq MACROPHAGES Mouse
Study: PMID:20513432
